PMC5445660 F2
Homo sapiens, Enrichr library PFOCR Pathways 2023

Study: PMC5445660
Set type: genes read from a pathway figure of a published paper
Resource: https://pfocr.wikipathways.org/

Genes (39):
- NPRL2 (NPR2 like, GATOR1 complex subunit)
- UBE2T (ubiquitin conjugating enzyme E2 T)
- FANCF (FA complementation group F)
- MDM4 (MDM4 regulator of p53)
- MLST8 (MTOR associated protein MLST8)
- HK2 (hexokinase 2)
- MAPKAP1 (MAPK associated protein 1)
- LDB1 (LIM domain binding 1)
- IRS2 (insulin receptor substrate 2)
- LMO2 (LIM domain only 2)
- PIK3R5 (phosphoinositide-3-kinase regulatory subunit 5)
- MDM2 (MDM2 proto-oncogene)
- SLC2A1 (solute carrier family 2 member 1)
- FANCG (FA complementation group G)
- PPM1D (protein phosphatase, Mg2+/Mn2+ dependent 1D)
- BRIP1 (BRCA1 interacting DNA helicase 1)
- IGF1R (insulin like growth factor 1 receptor)
- TP53 (tumor protein p53)
- PIGQ (phosphatidylinositol glycan anchor biosynthesis class Q)
- FANCI (FA complementation group I)
- GPI (glucose-6-phosphate isomerase)
- NFE2L1 (NFE2 like bZIP transcription factor 1)
- SHMT2 (serine hydroxymethyltransferase 2)
- FURIN (furin, paired basic amino acid cleaving enzyme)
- FANCL (FA complementation group L)
- NPRL3 (NPR3 like, GATOR1 complex subunit)
- DDI2 (DDI proteasomal shuttling factor 2)
- CS (citrate synthase)
- FANCE (FA complementation group E)
- PIK3CG (phosphatidylinositol-4,5-bisphosphate 3-kinase catalytic subunit gamma)
- RICTOR (RPTOR independent companion of MTOR complex 2)
- SPAST (spastin)
- FANCA (FA complementation group A)
- MTHFD2 (methylenetetrahydrofolate dehydrogenase (NADP+ dependent) 2, methenyltetrahydrofolate cyclohydrolase)
- FANCC (FA complementation group C)
- NRF1 (nuclear respiratory factor 1)
- NGLY1 (N-glycanase 1)
- MTOR (mechanistic target of rapamycin kinase)
- SLC3A2 (solute carrier family 3 member 2)
